Organism: Xenopus tropicalis
Source: Gene Ontology annotations
Aspect: biological process
Evidence codes: IBA biological aspect of ancestor

Genes annotated directly (1):
- xrcc3 (X-ray repair complementing defective repair in Chinese hamster cells 3): involved in, IBA

GO term: resolution of mitotic recombination intermediates
The cleavage and rejoining of intermediates, mitotic recombination to produce two intact molecules in which genetic material has been exchanged.
Identifier: GO:0071140
Parent terms: is a resolution of DNA recombination intermediates; part of mitotic recombination
